Set: Dendritic Cell Type 1 (Dc1) (id:155)
Species: Homo sapiens
Database: Enrichr library HuBMAP ASCT plus B augmented w RNAseq Coexpression
Set type: marker genes of a cell type
Resource: https://hubmapconsortium.github.io/ccf-asct-reporter/

Genes (101):
- CLEC7A (C-type lectin domain containing 7A)
- AQP9 (aquaporin 9)
- LILRB4 (leukocyte immunoglobulin like receptor B4)
- CX3CR1 (C-X3-C motif chemokine receptor 1)
- FCGR3B (Fc gamma receptor IIIb)
- AOAH (acyloxyacyl hydrolase)
- GIMAP4 (GTPase, IMAP family member 4)
- LY86 (lymphocyte antigen 86)
- SIGLEC7 (sialic acid binding Ig like lectin 7)
- CCR1 (C-C motif chemokine receptor 1)
- P2RY12 (purinergic receptor P2Y12)
- FGR (FGR proto-oncogene, Src family tyrosine kinase)
- FOLR2 (folate receptor beta)
- GIMAP8 (GTPase, IMAP family member 8)
- MNDA (myeloid cell nuclear differentiation antigen)
- PECAM1 (platelet and endothelial cell adhesion molecule 1)
- IGHG2 (immunoglobulin heavy constant gamma 2 (G2m marker))
- IGLC1 (immunoglobulin lambda constant 1)
- JAML (junction adhesion molecule like)
- ADORA3 (adenosine A3 receptor)
- FCGR2B (Fc gamma receptor IIb)
- IL10RA (interleukin 10 receptor subunit alpha)
- LRRC25 (leucine rich repeat containing 25)
- HLA-DPB1 (major histocompatibility complex, class II, DP beta 1)
- TYROBP (transmembrane immune signaling adaptor TYROBP)
- HCK (HCK proto-oncogene, Src family tyrosine kinase)
- CLEC9A (C-type lectin domain containing 9A)
- SPI1 (Spi-1 proto-oncogene)
- HK3 (hexokinase 3)
- CD86 (CD86 molecule)
- CLEC10A (C-type lectin domain containing 10A)
- CLEC1A (C-type lectin domain family 1 member A)
- GIMAP7 (GTPase, IMAP family member 7)
- CCR5 (C-C motif chemokine receptor 5)
- LILRA1 (leukocyte immunoglobulin like receptor A1)
- CD74 (CD74 molecule)
- C1QA (complement C1q A chain)
- AIF1 (allograft inflammatory factor 1)
- IGHA1 (immunoglobulin heavy constant alpha 1)
- LCP2 (lymphocyte cytosolic protein 2)
- SLA (Src like adaptor)
- CXCR2P1 (C-X-C motif chemokine receptor 2 pseudogene 1)
- LILRB5 (leukocyte immunoglobulin like receptor B5)
- MS4A7 (membrane spanning 4-domains A7)
- HLA-DPA1 (major histocompatibility complex, class II, DP alpha 1)
- GPR34 (G protein-coupled receptor 34)
- SIGLEC1 (sialic acid binding Ig like lectin 1)
- LILRB2 (leukocyte immunoglobulin like receptor B2)
- PLEK (pleckstrin)
- HLA-DRA (major histocompatibility complex, class II, DR alpha)
- P2RY13 (purinergic receptor P2Y13)
- RGS18 (regulator of G protein signaling 18)
- IGHG1 (immunoglobulin heavy constant gamma 1 (G1m marker))
- CD14 (CD14 molecule)
- TMEM176A (transmembrane protein 176A)
- CD163 (CD163 molecule)
- FCGR2A (Fc gamma receptor IIa)
- CD4 (CD4 molecule)
- FGL2 (fibrinogen like 2)
- FPR3 (formyl peptide receptor 3)
- LYZ (lysozyme)
- MS4A6A (membrane spanning 4-domains A6A)
- ITGAX (integrin subunit alpha X)
- HLA-DRB1 (major histocompatibility complex, class II, DR beta 1)
- P2RY14 (purinergic receptor P2Y14)
- MPEG1 (macrophage expressed 1)
- CCR2 (C-C motif chemokine receptor 2)
- SELP (selectin P)
- STAB1 (stabilin 1)
- TMEM176B (transmembrane protein 176B)
- GIMAP5 (GTPase, IMAP family member 5)
- FCER1G (Fc epsilon receptor Ig)
- F13A1 (coagulation factor XIII A chain)
- CLEC12A (C-type lectin domain family 12 member A)
- C1QB (complement C1q B chain)
- RNASE6 (ribonuclease A family member 6)
- VSIG4 (V-set and immunoglobulin domain containing 4)
- CD1C (CD1c molecule)
- IGSF6 (immunoglobulin superfamily member 6)
- CD300LF (CD300 molecule like family member f)
- IGLC2 (immunoglobulin lambda constant 2)
- LYVE1 (lymphatic vessel endothelial hyaluronan receptor 1)
- C1QC (complement C1q C chain)
- HAVCR2 (hepatitis A virus cellular receptor 2)
- XCR1 (X-C motif chemokine receptor 1)
- CSF1R (colony stimulating factor 1 receptor)
- FCER1A (Fc epsilon receptor Ia)
- CD93 (CD93 molecule)
- FCGR3A (Fc gamma receptor IIIa)
- CSF3R (colony stimulating factor 3 receptor)
- IGHA2 (immunoglobulin heavy constant alpha 2 (A2m marker))
- MS4A4A (membrane spanning 4-domains A4A)
- TLR8 (toll like receptor 8)
- MAF (MAF bZIP transcription factor)
- SIGLEC9 (sialic acid binding Ig like lectin 9)
- IGKC (immunoglobulin kappa constant)
- CYBB (cytochrome b-245 beta chain)
- MS4A14 (membrane spanning 4-domains A14)
- HLA-DQB1 (major histocompatibility complex, class II, DQ beta 1)
- C3AR1 (complement C3a receptor 1)
- CADM1 (cell adhesion molecule 1)
